Gamma-glutamyl transpeptidase deficiency
Homo sapiens, Orphanet rare diseases and associated genes

A disorder that is characterized by increased glutathione concentration in the plasma and urine.

Identifier: ORPHA:33573
Parent terms: is a Disorder of the gamma-glutamyl cycle; is a Neurometabolic disease

Associated genes (1):
- GGT1 (gamma-glutamyltransferase 1): disease-causing germline mutation(s), PMID:29483667
